Organism: Homo sapiens
Source: Probes & Drugs

Targets (6):
- AKR1C2 (aldo-keto reductase family 1 member C2): biochemical pActivity 5.56
- AKR1C3 (aldo-keto reductase family 1 member C3): biochemical pActivity 7.3
- CDC42 (cell division cycle 42): cellular pActivity 5.97
- PTGS1 (prostaglandin-endoperoxide synthase 1): biochemical pActivity 7.21
- PTGS2 (prostaglandin-endoperoxide synthase 2): biochemical pActivity 6.05
- RAC1 (Rac family small GTPase 1): cellular pActivity 6.24

Compound: (R)-Naproxen
